Set: BL6840 (AGFG1)
Species: Homo sapiens
Database: Harmonizome dataset NURSA Protein Complexes
Set type: protein complex
Association: protein-protein complex associations by identification of protein in complex recovered using IP-MS
Measurement: protein complex by immuno-precipitation followed by mass spectrometry

Genes (46):
AGAP5, DSP, HSPA2, CRBN, CACNA1G, PKLR, TUBB6, BTBD10, DSG1, KCTD20, HDAC2, DLST, DCD, HSPA8, CCT8, TUBB2A, ARK2N, TUBA3E, C2CD2L, CEP44, FXR2, HSP90AB1, AGFG1, F3, VIM,
HSPA1B, VPS8, TUBB4B, PHGDH, TUBA1C, EEF1G, EEF1A1, SPIN1, LYZ, AGFG2, HSPA6, CD84, MTSS2, FBXO30, EPN1, SLCO1B3, HSPA5, TUBB, CLEC6A, PC, IGFBP3
